Organism: Homo sapiens
Source: KEA3, BioGRID 2021 library
Content: binding partners from BioGRID

Interacting proteins (8):
- PRKAA1 (protein kinase AMP-activated catalytic subunit alpha 1)
- ZFP36L2 (ZFP36 like 2 zinc finger CCCH-type)
- PAK1 (p21 (RAC1) activated kinase 1)
- MAPT (microtubule associated protein tau)
- H2BC20P (H2B clustered histone 20, pseudogene)
- HSD17B7 (hydroxysteroid 17-beta dehydrogenase 7)
- AGR2 (anterior gradient 2, protein disulphide isomerase family member)
- BRCA1 (BRCA1 DNA repair associated)

Kinase: BRSK1 (BR serine/threonine kinase 1)
